Organism: Mus musculus
Source: Alliance of Genome Resources disease annotations
Evidence codes: IEA electronic annotation

Associated genes (1):
- Fzd4 (frizzled class receptor 4): implicated via orthology, IEA based on FZD4 (Hsa)

Disease: exudative vitreoretinopathy 1
An exudative vitreoretinopathy that has material basis in heterozygous mutation in the FZD4 gene on chromosome 11q14.2.
Identifier: DOID:0111412
Synonyms: Criswick-Schepens syndrome; EVR1; familial exudative vitreoretinopathy, autosomal dominant; FEVR, autosomal dominant; FZD4-RELATED DISORDERS
Parent terms: is a exudative vitreoretinopathy; is a autosomal dominant disease
